Organism: Homo sapiens
Source: Probes & Drugs

Targets (4):
- FLT3 (fms related receptor tyrosine kinase 3): biochemical pActivity 6.71
- NEK6 (NIMA related kinase 6): biochemical pActivity 6.22
- PLK1 (polo like kinase 1): biochemical pActivity 8.7
- PLK3 (polo like kinase 3): biochemical pActivity 5.84

Compound: PD082319
